microRNA set: mitochondrial transcription
Species: Homo sapiens
Database: miEAA, miRPathDB GO Biological process mature

microRNAs (2):
hsa-miR-26a-5p, hsa-miR-3690
